Ubiquitin Ligase Complex in Prostata Cell
Homo sapiens, Enrichr library Elsevier Pathway Collection

Set type: genes taking part in a curated pathway
Resource: http://www.transgene.ru/disease-pathways/

Genes (9):
AHR AR ARNT CUL4B DDB1 ESR1 ESR2 RBX1 TBL3
